GO term: dimethylargininase activity
Species: Macaca mulatta
Database: Gene Ontology annotations
Description: Catalysis of the reaction: N(G),N(G)-dimethyl-L-arginine + H2O = dimethylamine + L-citrulline.
Identifier: GO:0016403
Parent terms: is a hydrolase activity, acting on carbon-nitrogen (but not peptide) bonds, in linear amidines
Aspect: molecular function
Evidence codes: IBA biological aspect of ancestor; IEA electronic annotation

Genes annotated directly (1):
- DDAH1 (dimethylarginine dimethylaminohydrolase 1): enables, IEA; IBA
